# positive regulation of cell-matrix adhesion

Organism: Homo sapiens
Source: Gene Ontology annotations
Aspect: biological process
Evidence codes: IBA biological aspect of ancestor; IC inferred by curator; IDA direct assay; IEA electronic annotation; IGI genetic interaction; IMP mutant phenotype; ISS sequence or structural similarity; TAS traceable author statement

Any process that activates or increases the rate or extent of cell adhesion to an extracellular matrix.

Genes annotated directly (22):
- CDK6 (cyclin dependent kinase 6): involved in, IDA PMID:10205165
- JUP (junction plakoglobin): involved in, IGI with RNAcentral:URS00005A31EB_9606 (occurs in endothelial cell of umbilical vein) PMID:28115160
- CCR7 (C-C motif chemokine receptor 7): involved in, IC PMID:15569314
- HPSE (heparanase): involved in, IMP PMID:12773484
- PLEKHA2 (pleckstrin homology domain containing A2): involved in, IMP PMID:19786618
- EPHA1 (EPH receptor A1): involved in, IDA PMID:19118217
- CD3E (CD3 epsilon subunit of T-cell receptor complex): involved in, IEA; ISS (occurs in T cell) PMID:12652296
- EMP2 (epithelial membrane protein 2): acts upstream of or within, IDA PMID:16216233
- CCL21 (C-C motif chemokine ligand 21): involved in, IDA PMID:15569314; IDA PMID:18308860
- CCL28 (C-C motif chemokine ligand 28): involved in, IDA PMID:18308860; IBA
- CD36 (CD36 molecule (CD36 blood group)): involved in, IDA PMID:17416590
- SFRP1 (secreted frizzled related protein 1): involved in, ISS
- CSF1 (colony stimulating factor 1): involved in, ISS PMID:18566389
- PTK2B (protein tyrosine kinase 2 beta): involved in, IMP PMID:18765415
- GSK3B (glycogen synthase kinase 3 beta): involved in, IMP PMID:18156211
- CDH13 (cadherin 13): involved in, IMP PMID:17573778
- CCL25 (C-C motif chemokine ligand 25): involved in, IDA PMID:18308860
- UTRN (utrophin): involved in, IMP PMID:19786618
- CX3CL1 (C-X3-C motif chemokine ligand 1): involved in, TAS (occurs in neuron; happens during laminin binding involved in cell-matrix adhesion; negatively regulates neuron migration) PMID:24352739
- SKAP1 (src kinase associated phosphoprotein 1): involved in, IGI with UniProtKB:P22646 (occurs in T cell) PMID:12652296
- FUT1 (fucosyltransferase 1 (H blood group)): involved in, IMP PMID:18205178
- CIB1 (calcium and integrin binding 1): involved in, ISS

Genes annotated directly: involved in, IEA (5):
DAG1, FERMT1, DMD, DISC1, PTPRJ

Complexes and other annotated entities (1):
- Heparanase complex: involved in, IMP PMID:12773484

Further genes annotated to more specific terms (30):
SMAD3, PLPP3, FERMT2, RAC1, KDR, ROCK1, ANKRD28, RRAS, GFUS, CEACAM6, SDC4, RIN2, HRG, MYOC, LEF1, TEK, CFL1, PTK2, THY1, MAP4K4, COL16A1, WNT4, ABL1, TSC1, NRP1,
EFEMP2, S100A10, ITGB1BP1, VEGFA, PPM1F

Identifier: GO:0001954
Synonyms: up regulation of cell-matrix adhesion; up-regulation of cell-matrix adhesion; upregulation of cell-matrix adhesion
Parent terms: is a regulation of cell-matrix adhesion; is a positive regulation of cell-substrate adhesion
Regulates: positively regulates cell-matrix adhesion
Child terms with annotated genes: positive regulation of focal adhesion assembly (25); positive regulation of endothelial cell-matrix adhesion (7); positive regulation of smooth muscle cell-matrix adhesion (1)
